Relations of Homo sapiens DAPP1 in curated interaction databases, through Pathway Commons

DAPP1 interacts with APBB3 (IntAct/BioGRID) [PMID 25814554]; BTK (HPRD) [PMID 11524430]; CNDP2 (IntAct/BioGRID) [PMID 25814554]; DCAF10 (BioGRID) [PMID 33961781]; ERBB3 (IntAct/BioGRID) [PMID 16273093]; FAIM (IntAct/BioGRID) [PMID 32296183]; FCHSD2 (BioGRID) [PMID 21988832]; FXN (IntAct/BioGRID) [PMID 32296183, 32814053]; GAK (BioGRID) [PMID 33961781]; GSTCD (IntAct/BioGRID) [PMID 25814554]; HIBADH (BioGRID) [PMID 33961781]; HSD3B7 (IntAct/BioGRID) [PMID 21988832]; HSPA1A (IntAct/BioGRID) [PMID 21988832]; HSPA1B (IntAct/BioGRID) [PMID 21988832]; HSPA7 (BioGRID) [PMID 21988832]; HTT (IntAct) [PMID 32814053]; LCK (HPRD) [PMID 10880360]; LITAF (IntAct) [PMID 32814053]; LRRK2 (IntAct) [PMID 24947832]; LYN (HPRD) [PMID 11524430]; MAP4K1 (HPRD) [PMID 14563325]; MGARP (IntAct/BioGRID) [PMID 25814554]; MYLIP (IntAct/BioGRID) [PMID 25814554]; PLAGL2 (IntAct/BioGRID) [PMID 25814554]; PLCG1 (HPRD) [PMID 10770799].
DAPP1 interacts with PLCG2 (HPRD) [PMID 10770799]; PTPN11 (BioGRID) [PMID 33961781]; RARRES1 (BioGRID) [PMID 33961781]; RBP7 (IntAct/BioGRID) [PMID 25814554]; RELA (BioGRID) [PMID 33961781]; RPL23 (IntAct/BioGRID) [PMID 21988832]; SERPINF2 (BioGRID) [PMID 33961781]; SH2D1B (IntAct) [PMID 23322602]; SRC (HPRD) [PMID 11524430]; TM4SF19 (IntAct/BioGRID) [PMID 25814554]; TNFAIP1 (IntAct/BioGRID) [PMID 25814554]; WDR20 (IntAct/BioGRID) [PMID 25814554]; ZNHIT1 (IntAct/BioGRID) [PMID 25814554].